# very-long-chain 3-oxoacyl-CoA reductase activity

Organism: Rattus norvegicus
Source: Gene Ontology annotations
Aspect: molecular function
Evidence codes: IEA electronic annotation; ISO sequence orthology; ISS sequence or structural similarity

Catalysis of the reaction: a very-long-chain (3R)-3-hydroxyacyl-CoA + NADP+ = a very-long-chain 3-oxoacyl-CoA + H+ + NADPH. This reaction is the second (reduction) step of the four-step fatty acid elongation cycle in the endoplasmic reticulum that extends fatty acids of C-16 or longer with an additional 2-C unit.

Genes annotated directly (1):
- Hsd17b12 (hydroxysteroid (17-beta) dehydrogenase 12): enables, IEA; ISS; ISO

Identifier: GO:0141040
Parent terms: is a oxidoreductase activity, acting on the CH-OH group of donors, NAD or NADP as acceptor
